CDK12 (cyclin dependent kinase 12)
Homo sapiens, KEA3, STRING.bind library

Content: physical partners from STRING

Interacting proteins (106):
CDK6 POLR2B ELOA2 MAPK14 CCND1 CDK7 POLR2I POLR2C TCEA3 CCNE2 MAPK15 CNPPD1 BCCIP CDK16 GTF2H3 ELOB CCNA2 UBXN7 CDK20 CCNY CCNL1 ELL CDK9 POLR2H MED26
MAPK11 POLR2D GTF2H1 CDK11A CKS1B SUPT16H ELOA GTF2F1 CCNK CDK14 ERCC3 CDKN2D CCNE1 CCND3 TEN1-CDK3 CDK3 MAPK13 GTF2H2C CDK17 MNAT1 CCNT2 TCEA2 CCNA1 CCNQ CDK4
POLR2E ELOA3DP MMS19 CKS2 POLR2F CDK1 CCNB1 POLR2K SUPT5H UBLCP1 GTF2H4 CTDNEP1 POLR2J POLR2A GTF2H5 MAPK4 CDK18 RNMT NELFB MAPK12 CCNC CCNH TCEA1 CCNT1 GTF2F2
CDK15 GTF2H2 MAPK7 TCEANC2 SUPT4H1 POLR2L POLR1D CCNL2 NELFA CDK2 ELOA3P CDKN1A NELFCD ELOC POLR2G CTDP1 CDK13 ERCC2 SSRP1 CDK11B MAPK6 CCND2 TCEANC POLR3A NCBP1
GTF2B CCNB3 MAPK3 MAPK1 POLR1A NELFE
